# Neprilysins (NEP)

Organism: Drosophila melanogaster
Source: FlyBase gene groups

Members (7):
- Nep4 (Neprilysin 4)
- Nep6 (Neprilysin 6)
- Nep7 (Neprilysin 7)
- Nep1 (Neprilysin 1)
- Nep3 (Neprilysin 3)
- Nep2 (Neprilysin 2)
- Nep5 (Neprilysin 5)

Identifier: FBgg0000474
Parent terms: subgroup of Metallopeptidases (MPEPT); subgroup of M13 metalloendopeptidases (M13)
